lmp1
Homo sapiens, Harmonizome dataset GeneRIF Biological Term Annotations

Set type: biological term
Association: gene-biological term associations from literature-supported statements describing functions of genes
Measurement: association by literature curation

Genes (128):
- CEBPB (CCAAT enhancer binding protein beta)
- FSCN1 (fascin actin-bundling protein 1)
- MAP3K7 (mitogen-activated protein kinase kinase kinase 7)
- EIF2S1 (eukaryotic translation initiation factor 2 subunit alpha)
- UCHL1 (ubiquitin C-terminal hydrolase L1)
- TWIST1 (twist family bHLH transcription factor 1)
- TERT (telomerase reverse transcriptase)
- RABAC1 (Rab acceptor 1)
- CDKN2A (cyclin dependent kinase inhibitor 2A)
- UBE2I (ubiquitin conjugating enzyme E2 I)
- EIF2AK2 (eukaryotic translation initiation factor 2 alpha kinase 2)
- HLA-A (major histocompatibility complex, class I, A)
- CD83 (CD83 molecule)
- CXCL8 (C-X-C motif chemokine ligand 8)
- BCL2A1 (BCL2 related protein A1)
- DAPK1 (death associated protein kinase 1)
- NUAK2 (NUAK family kinase 2)
- ETS1 (ETS proto-oncogene 1, transcription factor)
- PDLIM7 (PDZ and LIM domain 7)
- CD63 (CD63 molecule)
- KDM3A (lysine demethylase 3A)
- CXCR4 (C-X-C motif chemokine receptor 4)
- CD24 (CD24 molecule)
- DDR1 (discoidin domain receptor tyrosine kinase 1)
- MMP9 (matrix metallopeptidase 9)
- AICDA (activation induced cytidine deaminase)
- DNMT1 (DNA methyltransferase 1)
- BMI1 (BMI1 proto-oncogene, polycomb ring finger)
- SRC (SRC proto-oncogene, non-receptor tyrosine kinase)
- ANXA1 (annexin A1)
- KMT2A (lysine methyltransferase 2A)
- EGFR (epidermal growth factor receptor)
- DDB1 (damage specific DNA binding protein 1)
- FGD4 (FYVE, RhoGEF and PH domain containing 4)
- MAPK3 (mitogen-activated protein kinase 3)
- MIR203A (microRNA 203a)
- TRAF2 (TNF receptor associated factor 2)
- CHUK (component of inhibitor of nuclear factor kappa B kinase complex)
- FOXO3 (forkhead box O3)
- TRAF6 (TNF receptor associated factor 6)
- TRADD (TNFRSF1A associated via death domain)
- IL10 (interleukin 10)
- IKBKB (inhibitor of nuclear factor kappa B kinase subunit beta)
- CD99 (CD99 molecule (Xg blood group))
- TPP2 (tripeptidyl peptidase 2)
- COPS5 (COP9 signalosome subunit 5)
- NPM1 (nucleophosmin 1)
- EGR1 (early growth response 1)
- MMP1 (matrix metallopeptidase 1)
- PRKCD (protein kinase C delta)
- IGFBP6 (insulin like growth factor binding protein 6)
- CDH1 (cadherin 1)
- NFKB1 (nuclear factor kappa B subunit 1)
- STAT3 (signal transducer and activator of transcription 3)
- MAPK1 (mitogen-activated protein kinase 1)
- RPRM (reprimo, TP53 dependent G2 arrest mediator homolog)
- MTOR (mechanistic target of rapamycin kinase)
- BIRC5 (baculoviral IAP repeat containing 5)
- CDKN1A (cyclin dependent kinase inhibitor 1A)
- IKBKG (inhibitor of nuclear factor kappa B kinase regulatory subunit gamma)
- FOS (Fos proto-oncogene, AP-1 transcription factor subunit)
- SFN (stratifin)
- STAT1 (signal transducer and activator of transcription 1)
- MIR15A (microRNA 15a)
- CD44 (CD44 molecule (IN blood group))
- ID1 (inhibitor of DNA binding 1)
- XBP1 (X-box binding protein 1)
- STMN1 (stathmin 1)
- IFNG (interferon gamma)
- BCL3 (BCL3 transcription coactivator)
- ESM1 (endothelial cell specific molecule 1)
- STAT2 (signal transducer and activator of transcription 2)
- CD69 (CD69 molecule)
- PRDM1 (PR/SET domain 1)
- CEBPA (CCAAT enhancer binding protein alpha)
- SYK (spleen associated tyrosine kinase)
- MIR29B1 (microRNA 29b-1)
- EIF4E (eukaryotic translation initiation factor 4E)
- BPIFA1 (BPI fold containing family A member 1)
- PAWR (pro-apoptotic WT1 regulator)
- VEGFC (vascular endothelial growth factor C)
- BCL2 (BCL2 apoptosis regulator)
- USP48 (ubiquitin specific peptidase 48)
- ICAM1 (intercellular adhesion molecule 1)
- IGK (immunoglobulin kappa locus)
- ZMYND11 (zinc finger MYND-type containing 11)
- F2RL1 (F2R like trypsin receptor 1)
- RBPJ (recombination signal binding protein for immunoglobulin kappa J region)
- ATM (ATM serine/threonine kinase)
- MIR146A (microRNA 146a)
- CTCF (CCCTC-binding factor)
- RB1 (RB transcriptional corepressor 1)
- TP73 (tumor protein p73)
- IL21 (interleukin 21)
- AKT1 (AKT serine/threonine kinase 1)
- TRAF3 (TNF receptor associated factor 3)
- SMURF1 (SMAD specific E3 ubiquitin protein ligase 1)
- ACKR3 (atypical chemokine receptor 3)
- CDC42 (cell division cycle 42)
- MDM2 (MDM2 proto-oncogene)
- CD40 (CD40 molecule)
- CTNNBL1 (catenin beta like 1)
- TGFB1 (transforming growth factor beta 1)
- CDK1 (cyclin dependent kinase 1)
- BAX (BCL2 associated X, apoptosis regulator)
- CABIN1 (calcineurin binding protein 1)
- CCL22 (C-C motif chemokine ligand 22)
- MYC (MYC proto-oncogene, bHLH transcription factor)
- MIR34A (microRNA 34a)
- CCL17 (C-C motif chemokine ligand 17)
- TP53 (tumor protein p53)
- ANXA2 (annexin A2)
- PIK3CA (phosphatidylinositol-4,5-bisphosphate 3-kinase catalytic subunit alpha)
- IRF7 (interferon regulatory factor 7)
- MIR155 (microRNA 155)
- NFKB2 (nuclear factor kappa B subunit 2)
- PTGS2 (prostaglandin-endoperoxide synthase 2)
- RELA (RELA proto-oncogene, NF-kB subunit)
- E2F4 (E2F transcription factor 4)
- MAPK8 (mitogen-activated protein kinase 8)
- HIF1A (hypoxia inducible factor 1 subunit alpha)
- LGALS9 (galectin 9)
- TAB2 (TGF-beta activated kinase 1 (MAP3K7) binding protein 2)
- TPST1 (tyrosylprotein sulfotransferase 1)
- IL6 (interleukin 6)
- CTNNBIP1 (catenin beta interacting protein 1)
- CCND1 (cyclin D1)
- RARB (retinoic acid receptor beta)
